Organism: Mus musculus
Source: MSigDB 2026.2.Mm, Mammalian Phenotype Ontology

Members (18):
Arvcf, Cbx2, Cpeb1, Cyth4, Emx2, Fkbp4, Kiss1r, Lhx1, Lhx9, Mad2l2, Nhlh2, Nr5a1, Osr1, Pbx3, Penk, Tet1, Trp63, Wt1

Set: MP_ABSENT_SEX_GLAND
missing any of the organized aggregations of cells that function as secretory or excretory organs and are associated with reproduction
Exact source: MP:0000654
